GO term: type I interferon-mediated signaling pathway
Species: Bos taurus
Database: Gene Ontology annotations
Description: The series of molecular signals initiated by type I interferon binding to its receptor on the surface of a target cell, and ending with the regulation of a downstream cellular process, e.g. transcription. Type I interferons include the interferon-alpha, beta, delta, episilon, zeta, kappa, tau, and omega gene families.
Identifier: GO:0060337
Synonyms: type I interferon signaling pathway; type I interferon-activated signaling pathway
Parent terms: is a interferon-mediated signaling pathway; part of cellular response to type I interferon
Aspect: biological process
Evidence codes: IBA biological aspect of ancestor; IEA electronic annotation; ISS sequence or structural similarity

Genes annotated directly (4):
- IFNAR1 (interferon alpha and beta receptor subunit 1): involved in, IEA; ISS; IBA
- IFNAR2 (interferon alpha and beta receptor subunit 2): involved in, IBA; ISS
- OAS2 (2'-5'-oligoadenylate synthetase 2): involved in, ISS; IBA
- STAT2 (signal transducer and activator of transcription 2): involved in, IBA; IEA

Genes annotated directly: involved in, IBA (34):
A0A3Q1LPD3, A0A3Q1MA43, IFN-TAU, IFN-tau-c1, IFNAA, IFNAB, IFNAC, IFNAD, IFNAG, IFNAH, IFNB1, IFNB2, IFNB3, IFNE, IFNK, IFNT2, IFNT3, IFNW1, INFAF, LOC112441484, LOC112444847, LOC112445660, LOC112447878, LOC132345931, LOC523244,
LOC523509, LOC618947, LOC781948, LOC783912, LOC784525, OAS1X, OAS1Y, OASL, P07348

Genes annotated directly: involved in, IEA (6):
IRAK1, IRF7, SIN3A, STAT1, TRIM65, TYK2
